Organism: Homo sapiens
Source: ChEA3 tissue library, skin
Content: genes co-expressed with the factor in samples of this tissue

Co-expressed genes (300):
NKX2-5, POU4F1, BARHL2, CDX2, PRDM13, E2F6P4, HMX1, HOXB9, HEY1, RHOXF1P3, LBX1, HOXD13, GATA4, SHISA8, RPS2, ZNF768, SPDYC, GBX1, PDX1, RP6-24A23.6, CRYGD, AMOT, RADX, SPINK2, CSNK1E,
RPRM, IRS4, ZNF703, P2RX2, RP11-345F18.1, EXO1, IGLVIVOR22-1, DHFR, ALKAL1, GPC5, CALCB, CDC25A, RPS4X, NKX3-2, ZCCHC12, PARP1, RPL39, GSTM3P1, SMIM45, C19orf81, UTS2R, SLAIN1, FOXRED2, TAS2R2, CSPG5,
CDT1, CRHR1, ESX1, FOXC1, BCOR, CDC7, MAZ, TOMM20, RHOXF1P1, RAC3, NUP62CL, LRFN1, HOXA5, RNF138, C1QL4, PDIA2, PDXP, HES4, ZNF503, EPHA7, HMGN1, GDI1, USP1, RASGEF1C, HAND1,
NKX2-4, RBBP7, NKX2-2, CYP4F32P, RP11-415I12.2, KCNJ4, EMX1, ABCC8, FUZ, ATP6V0E2, AK2, HDAC1, NKX2-3, SCML1, EEF1G, PNMA8A, HBQ1, RNF40, BEX2, DUSP9, PYCR2, C1orf35, CKB, RBBP4, NUP133,
MANEAL, ARF1, HAPLN2, NTMT2, PPP1R8, CLEC4F, DIPK1B, HPCAL4, FANCI, DTL, RBM11, CIMAP1D, NCAPD3, MYBL2, COQ8A, OLIG2, RFC5, CBY2, RIPPLY2, URAD, EMD, H1-0, RPL4, C2orf72, HOXB6,
SMC1A, RPRD1A, RPA2, PAN2, BP-2171C21.4, RPSA, ASB12, NCAPG2, TBX20, NT5C1A, GLO1, ISYNA1, NUP210, RRM2P3, SOWAHA, YARS1, MIEF1, DHX30, RP11-761N21.2, FAM50A, NKX6-1, DARS2, EEF1A2, PYGL, RFC2,
HOXB8, AP000936.1, HIRIP3, FBXL21P, PNCK, RPL29, MRPL37, NKRF, TSC22D3, GRK6, CALY, LIN9, GPR27, NUP205, SERBP1, PRR14, GLA, ECEL1, B4GAT1, PMAIP1, CTB-52I2.4, SNAP91, TMUB1, ATF4, ANKRD34B,
ADAM11, LA16C-60H5.7, MDK, MZT1, RPL36A, EEF2, SEPHS2, RFC3, KHK, CDK16, FEN1, PRPS1, FLT4, PAX2, WDR6, VARS2, MCM7, DMRT3, TAF5L, MCM2, ART5, ADCK2, LIG1, ELP1, ABCA3,
MMD2, HOXD10, AGBL5, KHDRBS1, CDKN2A, MST1, QRFPR, TLX3, PHF6, PODXL2, GSC, DIS3, FANCA, MPI, GALNT13, SULT4A1, TMEM59L, UBE2SP2, DEAF1, PAGR1, PRMT6, HOXB4, PVALB, TNMD, HAUS6,
AD000091.3, NRGN, PYGO2, HPRT1, HOXC4, HNRNPA1, AIFM1, CCDC181, CHTOP, SLC37A4, RPL8, EPHA6, DSCR4, ATPAF1, DONSON, RPS7, TRAP1, ADAMTS13, NT5C3B, POLD1, PRSS30P, ZNF664, TICRR, FAM199X, GFI1,
DOCK3, GGT7, SGSM3, SFXN1, TMEM132E, SNRNP70, CERS1, HELT, CENPH, PHGDH, IPO9, CDC45, UBE2M, SMTNL2, TIMCC, CCDC117, PRCC, FANCD2, LHX1, VHL, RPS9, CA8, SRSF9, USP21, CCT4,
RP5-862P8.2, RPL7A, UBA2, NEFM, ENHO, TMEM106C, PKN3, KLHL14, TRMT2A, CLPSL2, ADRA2C, ANP32A, TCOF1, C1QBP, HIC2, RPL3, DCLRE1A, AC254560.1, PPP4C, UBL4A, NBEAP3, GPR50, PCNA, PCSK1N, SCML2

Transcription factor: MNX1 (motor neuron and pancreas homeobox 1)
